Relations of Homo sapiens ADAMTSL3 in MSigDB transcription factor motif sets, through Pathway Commons

ADAMTSL3 has its expression controlled by E2F1; ELF2; ESR1; ESRRA; ETS2; PAX5; SP1; STAT5A; STAT5B.